microRNA set: immunoglobulin secretion
Species: Homo sapiens
Database: miEAA, miRPathDB GO Biological process mature

microRNAs (4):
- hsa-miR-135a-5p
- hsa-miR-135b-5p
- hsa-miR-146a-5p
- hsa-miR-34a-5p
